Gene list: Supranuclear ocular palsy
Species: Homo sapiens
Database: Enrichr library Rare Diseases AutoRIF ARCHS4 Predictions
Set type: genes associated with a disease
Resource: https://amp.pharm.mssm.edu/geneshot/

Genes (200):
ABCA2, ABCD1, ABR, ACADVL, ACAP3, ADD1, AGAP3, AGPAT3, AKT1, AMDHD2, ANAPC2, ANXA11, AP1B1, AP3D1, APH1A, ARAP1, ARF3, ARHGEF10L, ARHGEF11, ARHGEF2, ARL8A, ATN1, ATXN7L3, BAG6, BLTP2,
BTBD2, CALM3, CAMTA2, CAPNS1, CCAR2, CD81, CDC42BPB, CENPB, CHMP4B, CHPF2, CLASRP, CLCN7, CLIP2, CLPTM1, CLSTN3, CLUH, CMTR1, CSNK1G2, CTSD, CTSZ, DCAF15, DENND4B, DGCR2, DGKZ, DLG4,
DNAJB2, DNAJC5, DNM2, DPP7, EHBP1L1, EML3, FAM168A, FBRS, FBXL19, FBXW5, FCGRT, FLII, FOXO4, FURIN, GAA, GAK, GAS7, GDI1, GIT1, GLYR1, GNAI2, GNB1, GNB2, GRAMD4, GRINA,
GRK2, GRN, HIRA, HTT, IGSF8, INF2, INPPL1, INTS1, IQSEC1, ISY1-RAB43, ITPK1, KCNAB2, KDM5C, KIAA0930, KLF13, KLF16, LAMP1, LENG8, LRP1, MADD, MAN2B1, MAN2C1, MAP7D1, MAPK8IP3, MAPKAPK2,
MGAT1, MGAT4B, MINK1, MOGS, MTSS2, MXD4, MYH9, MYO18A, MYO9B, NACC2, NCOR2, NELFB, NEURL4, NFE2L1, NOP9, NUCB1, OGDH, OGFR, PACSIN2, PDXK, PHRF1, PI4KA, PIP5K1C, PKN1, PLD3,
PLEKHM2, PLEKHO2, PLXND1, PNPLA6, PPP1R12C, PPP1R9B, PPP3R1, PPP6R1, PPP6R2, PRKACA, PRRC2A, PSAP, PTPA, PTPN23, RAB35, RAB5C, RALGDS, RAPGEF1, REXO1, RPS6KA4, RUSF1, RXRA, SART1, SBF1, SBNO2,
SCAF1, SDF4, SEPTIN9, SH3BP5L, SIRPA, SKI, SLC38A10, SLC66A2, SMG5, SNRNP70, SPTAN1, SREBF2, STRN4, SUN2, SUPT6H, TAOK2, TBC1D2B, TBC1D9B, TFE3, TLE5, TLN1, TMBIM1, TMEM127, TMEM129, TMEM259,
TMEM63B, TNK2, TOLLIP, TOM1, TOM1L2, TPCN1, TRAPPC10, TSC22D4, U2AF2, UPF1, USF2, USP19, WBP2, WDR1, WDR81, WDTC1, XAB2, ZC3H7B, ZDHHC5, ZER1, ZMIZ2, ZNF316, ZNF710, ZNF865, ZSWIM8
